Organism: Candida albicans SC5314
Source: Gene Ontology annotations
Aspect: cellular component
Evidence codes: IEA electronic annotation

Genes annotated directly (2):
- SAP190: part of, IEA
- SIT4: part of, IEA

Further genes annotated to more specific terms (15):
- GAC2
- GAC1 (protein phosphatase regulator)
- PSY4
- RRD1 (peptidylprolyl isomerase)
- PSY2 (Psy2p)
- SPO7 (Nem1-Spo7 phosphatase regulatory subunit)
- PPH21 (phosphoprotein phosphatase 2A catalytic subunit)
- SDS22 (type 1 protein phosphatase-activating protein)
- CDC55 (protein phosphatase 2A regulatory subunit)
- TPD3 (protein phosphatase 2A structural subunit)
- CAALFM_C303830WA (peptidylprolyl isomerase)
- GLC7
- CNB1 (calcineurin regulatory subunit B)
- RTS1 (protein phosphatase 2A regulatory subunit)
- CMP1 (calcineurin catalytic subunit A)

GO term: protein serine/threonine phosphatase complex
A complex, normally consisting of a catalytic and a regulatory subunit, which catalyzes the removal of a phosphate group from a serine or threonine residue of a protein.
Identifier: GO:0008287
Parent terms: is a phosphatase complex
Child terms with annotated genes: protein phosphatase type 2A complex (6); protein phosphatase type 1 complex (4); calcineurin complex (2); protein phosphatase 4 complex (2); Nem1-Spo7 phosphatase complex (1); DPS complex (1)
